ribosome
Aspergillus nidulans FGSC A4, Gene Ontology annotations

An intracellular organelle, about 200 A in diameter, consisting of RNA and protein. It is the site of protein biosynthesis resulting from translation of messenger RNA (mRNA). It consists of two subunits, one large and one small, each containing only protein and RNA. Both the ribosome and its subunits are characterized by their sedimentation coefficients, expressed in Svedberg units (symbol: S). Hence, the prokaryotic ribosome (70S) comprises a large (50S) subunit and a small (30S) subunit, while the eukaryotic ribosome (80S) comprises a large (60S) subunit and a small (40S) subunit. Two sites on the ribosomal large subunit are involved in translation, namely the aminoacyl site (A site) and peptidyl site (P site). Ribosomes from prokaryotes, eukaryotes, mitochondria, and chloroplasts have characteristically distinct ribosomal proteins.

Identifier: GO:0005840
Parent terms: is a intracellular membraneless organelle
Child terms with annotated genes: organellar ribosome (52); cytosolic ribosome (81); ribosomal subunit (130)
Aspect: cellular component
Evidence codes: IBA biological aspect of ancestor; IEA electronic annotation

Genes annotated directly (2):
- ANIA_00843 (40S ribosomal protein uS7): is active in, IBA
- ANIA_00470 (mitochondrial 37S ribosomal protein uS7m): is active in, IBA

Genes annotated directly: located in, IEA (96):
ANIA_01228, rpL3, ANIA_11419, ANIA_07003, ANIA_07449, ANIA_08705, ANIA_07143, ANIA_01013, ANIA_10681, ANIA_04222, ANIA_02275, ANIA_06500, rpp1, ANIA_06146, ANIA_11631, rsm10, ANIA_04251, ANIA_00123, ANIA_04872, ANIA_06083, ANIA_05979, ANIA_04073, ANIA_09468, ANIA_02906, ANIA_02301,
ANIA_05741, ANIA_05522, ANIA_04794, ANIA_00433, ANIA_10161, ANIA_11230, ANIA_01166, ANIA_05203, ANIA_04802, ANIA_07354, ANIA_00142, ANIA_05960, ANIA_04916, ANIA_00465, ANIA_06564, ANIA_09097, ANIA_05222, aspf8, ANIA_06629, ANIA_08176, ANIA_00907, ANIA_04308, rps0, ANIA_06679, ANIA_11568,
ANIA_01964, ANIA_05441, ANIA_00278, ANIA_05014, ANIA_04468, rps21, ANIA_05715, ANIA_10477, rpl37, ANIA_05800, ANIA_03156, ANIA_08256, ANIA_06632, ANIA_00570, ANIA_04652, ANIA_04611, ANIA_03413, ANIA_02057, rpl17, ANIA_04494, ANIA_01348, ANIA_03173, ANIA_04777, S10a, ANIA_00445,
ANIA_02268, rps1, ANIA_03649, ANIA_07701, ANIA_10740, ANIA_10416, AN4452-2, ANIA_01770, ANIA_06039, ANIA_00116, ANIA_08856, rps19, ANIA_04522, ANIA_09465, ANIA_00262, ANIA_02980, ANIA_11411, ANIA_05997, ANIA_06302, ANIA_04475, ANIA_06181

Genes annotated directly: is active in, IBA | located in, IEA (5):
- ANIA_04730 (mitochondrial 37S ribosomal protein uS12m)
- ANIA_06843 (mitochondrial 54S ribosomal protein YmL6)
- ANIA_09469 (mitochondrial 54S ribosomal protein YmL23)
- rpl16a (ribosomal 60S subunit protein L16)
- rps23 (ribosomal 40S subunit protein S23)

Further genes annotated to more specific terms (42):
- ANIA_00476 (mitochondrial 54S ribosomal protein mL41)
- ANIA_01095 (mitochondrial 54S ribosomal protein YmL10/YmL18)
- ANIA_01122 (60S ribosomal protein uL1)
- ANIA_01393 (bL32 family ribosomal protein)
- ANIA_01636 (mitochondrial 54S ribosomal protein mL59)
- ANIA_01954 (mitochondrial 37S ribosomal protein RSM24)
- ANIA_01970 (mitochondrial 54S ribosomal protein YmL24/YmL14)
- ANIA_02000 (ubiquitin)
- ANIA_02238 (putative DnaJ domain protein Psi)
- ANIA_02263 (ribosome biogenesis GTPase LSG1)
- ANIA_02734 (60S ribosomal protein uL10)
- ANIA_02949 (mitochondrial 54S ribosomal protein YmL37)
- ANIA_03458 (mitochondrial 54S ribosomal protein mL58)
- ANIA_03595 (mitochondrial 54S ribosomal protein bL31m)
- ANIA_03635 (mitochondrial 54S ribosomal protein uL10m)
- ANIA_03706 (40S ribosomal protein eS10)
- ANIA_03744 (mitochondrial 37S ribosomal protein mS29)
- ANIA_04087 (ribosomal 40S subunit protein S3)
- ANIA_04315 (putative AAA family ATPase GCN20)
- ANIA_04530 (putative translation factor pelota)
- ANIA_04613 (tRNA methyltransferase RSM22)
- ANIA_04803 (40S ribosomal uS4 domain-containing protein)
- ANIA_05164 (mitochondrial 37S ribosomal protein uS4m)
- ANIA_05520 (60S ribosomal protein eL8)
- ANIA_05978 (mitochondrial 37S ribosomal protein bS1m)
- ANIA_06082 (60S ribosomal protein eL30)
- ANIA_06297 (cytochrome c oxidase assembly protein)
- ANIA_06376 (uncharacterized protein)
- ANIA_06904 (mitochondrial 54S ribosomal protein MRPL51)
- ANIA_07107 (60S ribosomal uL30 domain-containing protein)
- ANIA_07699 (mitochondrial 37S ribosomal protein mS45)
- ANIA_08072 (uncharacterized protein)
- ANIA_08225 (mitochondrial 54S ribosomal protein MRPL1)
- ANIA_08704 (60S ribosomal protein eL24)
- ANIA_08794 (mitochondrial 54S ribosomal protein mL57)
- ANIA_10091 (mitochondrial 37S ribosomal protein mS37)
- ANIA_10130 (40S ribosomal protein eS25)
- ANIA_10922 (mitochondrial 54S ribosomal protein mL46)
- cpcB (guanine nucleotide-binding protein subunit beta)
- hulA
- mrpl4 (mitochondrial 54S ribosomal protein uL29m)
- rsm25 (mitochondrial 37S ribosomal protein RSM25)
